UBE3A
Homo sapiens, miEAA, miRTarBase mature

microRNAs (15):
- hsa-miR-5692b
- hsa-miR-24-3p
- hsa-miR-944
- hsa-miR-374b-5p
- hsa-miR-541-5p
- hsa-miR-6739-3p
- hsa-miR-3613-3p
- hsa-miR-5007-3p
- hsa-miR-375-3p
- hsa-miR-5692a
- hsa-miR-1206
- hsa-miR-369-3p
- hsa-miR-5692c
- hsa-miR-374a-5p
- hsa-miR-6853-3p
